microRNA set: GO0046872 metal ion binding
Species: Mus musculus
Database: miEAA, miRWalk GO mature

microRNAs (121):
- mmu-let-7a-5p
- mmu-let-7b-5p
- mmu-let-7c-5p
- mmu-let-7e-5p
- mmu-miR-101a-3p
- mmu-miR-103-3p
- mmu-miR-106a-5p
- mmu-miR-106b-5p
- mmu-miR-122-5p
- mmu-miR-124-3p
- mmu-miR-125a-5p
- mmu-miR-125b-5p
- mmu-miR-126a-3p
- mmu-miR-128-3p
- mmu-miR-130a-3p
- mmu-mir-132
- mmu-miR-132-3p
- mmu-miR-133a-3p
- mmu-miR-134-5p
- mmu-miR-135a-5p
- mmu-miR-136-5p
- mmu-mir-137
- mmu-miR-138-5p
- mmu-miR-140-5p
- mmu-miR-141-3p
- mmu-miR-142a-3p
- mmu-miR-143-3p
- mmu-miR-145a-5p
- mmu-miR-146a-5p
- mmu-miR-148a-3p
- mmu-miR-149-5p
- mmu-miR-155-5p
- mmu-miR-15a-5p
- mmu-miR-16-5p
- mmu-miR-17-5p
- mmu-miR-181a-5p
- mmu-miR-181b-5p
- mmu-miR-185-5p
- mmu-miR-190a-5p
- mmu-miR-192-5p
- mmu-miR-195a-5p
- mmu-miR-199a-3p
- mmu-miR-199a-5p
- mmu-miR-19b-3p
- mmu-miR-1a-3p
- mmu-miR-200a-3p
- mmu-miR-200b-3p
- mmu-miR-200c-3p
- mmu-miR-203-3p
- mmu-miR-204-5p
- mmu-miR-205-5p
- mmu-miR-206-3p
- mmu-miR-20a-5p
- mmu-miR-20b-5p
- mmu-miR-210-3p
- mmu-miR-212-3p
- mmu-miR-215-5p
- mmu-miR-219a-5p
- mmu-miR-21a-5p
- mmu-miR-221-3p
- mmu-miR-222-3p
- mmu-miR-223-3p
- mmu-miR-23a-3p
- mmu-miR-23b-3p
- mmu-miR-24-3p
- mmu-miR-26a-5p
- mmu-miR-27a-3p
- mmu-miR-27b-3p
- mmu-miR-291a-3p
- mmu-miR-291b-3p
- mmu-miR-294-3p
- mmu-miR-295-3p
- mmu-miR-297a-5p
- mmu-miR-298-5p
- mmu-miR-29a-3p
- mmu-miR-29b-1-5p
- mmu-miR-29b-3p
- mmu-miR-29c-3p
- mmu-miR-301a-3p
- mmu-miR-301b-3p
- mmu-miR-302d-3p
- mmu-miR-30a-5p
- mmu-miR-30b-5p
- mmu-miR-30c-5p
- mmu-miR-30d-5p
- mmu-miR-30e-5p
- mmu-miR-31-5p
- mmu-miR-320-3p
- mmu-miR-324-3p
- mmu-miR-339-5p
- mmu-miR-340-5p
- mmu-miR-34a-5p
- mmu-miR-34b-5p
- mmu-miR-351-5p
- mmu-miR-362-5p
- mmu-miR-370-3p
- mmu-miR-375-3p
- mmu-miR-382-3p
- mmu-miR-425-5p
- mmu-miR-429-3p
- mmu-miR-433-3p
- mmu-miR-448-3p
- mmu-miR-449a-5p
- mmu-miR-451a
- mmu-miR-455-3p
- mmu-miR-494-3p
- mmu-miR-501-3p
- mmu-miR-503-5p
- mmu-miR-511-3p
- mmu-miR-541-5p
- mmu-miR-669b-5p
- mmu-miR-676-3p
- mmu-miR-708-5p
- mmu-miR-709
- mmu-miR-7578
- mmu-miR-758-3p
- mmu-miR-7b-5p
- mmu-miR-9-5p
- mmu-miR-92a-3p
- mmu-miR-93-5p
- mmu-miR-96-5p
